GO term: clathrin-sculpted monoamine transport vesicle membrane
Species: Homo sapiens
Database: Gene Ontology annotations
Description: The lipid bilayer surrounding a clathrin-sculpted monoamine transport vesicle.
Identifier: GO:0070083
Synonyms: clathrin sculpted monoamine constitutive secretory pathway transport vesicle membrane; clathrin sculpted monoamine transport vesicle membrane
Parent terms: is a transport vesicle membrane; is a clathrin-coated vesicle membrane; part of clathrin-sculpted monoamine transport vesicle
Aspect: cellular component
Evidence codes: TAS traceable author statement

Genes annotated directly: located in, TAS (4):
RAB3A, SYT1, SLC18A2, VAMP2
